GO term: negative regulation of type IV hypersensitivity
Species: Mus musculus
Database: Gene Ontology annotations
Description: Any process that stops, prevents, or reduces the rate of type IV hypersensitivity, a type of inflammatory response.
Identifier: GO:0001808
Synonyms: down regulation of type IV hypersensitivity; down-regulation of type IV hypersensitivity; downregulation of type IV hypersensitivity
Parent terms: is a regulation of type IV hypersensitivity; is a negative regulation of T cell mediated immunity; is a negative regulation of hypersensitivity
Regulates: negatively regulates type IV hypersensitivity
Aspect: biological process
Evidence codes: IMP mutant phenotype

Genes annotated directly (2):
- Il20rb (interleukin 20 receptor beta): acts upstream of or within, IMP PMID:19124723
- Spn (sialophorin): acts upstream of or within, IMP PMID:9645617
